microRNA set: negative regulation of endothelial cell migration (GO:0010596)
Species: Mus musculus
Database: miEAA, GO Annotations indirect mature

microRNAs (56):
mmu-let-7b-5p, mmu-let-7e-5p, mmu-miR-101b-3p, mmu-miR-1188-5p, mmu-miR-1247-5p, mmu-miR-149-5p, mmu-miR-15a-5p, mmu-miR-181a-5p, mmu-miR-181b-5p, mmu-miR-181c-5p, mmu-miR-181d-5p, mmu-miR-1903, mmu-miR-1952, mmu-miR-1970, mmu-miR-214-3p, mmu-miR-26a-5p, mmu-miR-297a-5p, mmu-miR-297b-3p, mmu-miR-302a-3p, mmu-miR-3086-3p, mmu-miR-324-5p, mmu-miR-329-3p, mmu-miR-335-3p, mmu-miR-343, mmu-miR-3473c,
mmu-miR-362-3p, mmu-miR-377-3p, mmu-miR-466a-3p, mmu-miR-466d-3p, mmu-miR-466d-5p, mmu-miR-466e-3p, mmu-miR-466f-3p, mmu-miR-466i-3p, mmu-miR-466i-5p, mmu-miR-466k, mmu-miR-466l-5p, mmu-miR-466m-3p, mmu-miR-466n-3p, mmu-miR-466o-3p, mmu-miR-467f, mmu-miR-467g, mmu-miR-5113, mmu-miR-5119, mmu-miR-5128, mmu-miR-541-5p, mmu-miR-599, mmu-miR-669f-3p, mmu-miR-669m-3p, mmu-miR-698-3p, mmu-miR-743a-3p,
mmu-miR-743b-3p, mmu-miR-761, mmu-miR-7b-5p, mmu-miR-875-5p, mmu-miR-881-3p, mmu-miR-9-5p
